Organism: Mus musculus
Source: Gene Ontology annotations
Aspect: molecular function
Evidence codes: IDA direct assay; IEA electronic annotation

Genes annotated directly (1):
- Alpl (alkaline phosphatase, liver/bone/kidney): enables, IDA (occurs in brown adipose tissue; part of futile creatine cycle; positively regulates adaptive thermogenesis; has input N-phosphocreatinate(2-); has output creatine zwitterion) PMID:33981039; IEA

GO term: phosphoamidase activity
Catalysis of the reaction: N-phosphocreatine + H2O = creatine + phosphate.
Identifier: GO:0050187
Parent terms: is a hydrolase activity, acting on phosphorus-nitrogen bonds
